Strychnine-binding glycine receptor (GLRA1)
Therapeutic Target Database, successful target

Gene: GLRA1
Synonyms: Strychnine-insensitive glycine receptor; Strychnine binding subunit; Glycine receptor 48 kDa subunit; GLRA1
Class: Neurotransmitter receptor
Function: The glycine receptor is a neurotransmitter-gated ion channel. Binding of glycine to its receptor increases the chloride conductance and thus produces hyperpolarization (inhibition of neuronal firing).

Drugs by highest clinical status
Approved: THIOCOLCHICOSIDE (inhibitor)
Phase 4: D-Serine (inhibitor)
Terminated: GINKOLIDE B (inhibitor)
Investigative: GINKGOLIDE A (inhibitor); Ginkgolide J (inhibitor); Ginkgolide C (inhibitor); [3H]strychnine (inhibitor); Ginkgolide M (inhibitor); 10-methoxy-ginkgolide C (inhibitor); 3,14-DIDEHYDROGINKGOLIDE A (inhibitor); 3-demethoxy-3-D-lyxopyranosylaminothiocolchicine (inhibitor); 3-demethoxy-3-D-xylopyranosylaminothiocolchicine (inhibitor); 3-demethoxy-3-L-fucopyranosylaminothiocolchicine (inhibitor); 3-demethoxy-3D-glucopyranosylaminothiocolchicine (inhibitor); 3-demethoxy-3-D-mannopyranosylaminothiocolchicine (inhibitor)
